Organism: Candida albicans SC5314
Source: Gene Ontology annotations
Aspect: biological process
Evidence codes: IBA biological aspect of ancestor; IEA electronic annotation; ISA sequence alignment

Genes annotated directly (4):
- APN1 (DNA-(apurinic or apyrimidinic site) lyase): acts upstream of or within, ISA PMID:18667577 | involved in, IBA
- CAALFM_C208420WA (DNA-3-methyladenine glycosylase II): acts upstream of or within, IEA
- CAALFM_C306400CA (uracil-DNA glycosylase): acts upstream of or within, IEA
- CAALFM_CR04560CA (multifunctional nuclease): acts upstream of or within, IEA

Genes annotated directly: involved in, IBA (4):
- CAALFM_C202290CA (polynucleotide 3'-phosphatase)
- RAD14 (Rad14p)
- APN2 (DNA-(apurinic or apyrimidinic site) lyase)
- FPG1 (Fpg1p)

Further genes annotated to more specific terms (5):
- CAALFM_C306530WA (uncharacterized protein)
- NTG1 (bifunctional N-glycosylase/AP lyase)
- OGG1 (8-oxoguanine glycosylase)
- POL2 (DNA polymerase epsilon catalytic subunit)
- POL3 (DNA-directed DNA polymerase delta)

GO term: base-excision repair
In base excision repair, an altered base is removed by a DNA glycosylase enzyme, followed by excision of the resulting sugar phosphate. The small gap left in the DNA helix is filled in by the sequential action of DNA polymerase and DNA ligase.
Identifier: GO:0006284
Synonyms: BER
Parent terms: is a DNA repair
Child terms with annotated genes: base-excision repair, AP site formation (6); base-excision repair, gap-filling (2)
